Organism: Homo sapiens
Source: Enrichr library Enrichr Users Contributed Lists 2020
Set type: gene lists contributed by users
Resource: https://maayanlab.cloud/Enrichr

Genes (110):
AAR2 ACOT8 ACTR5 ADNP AHCY ANKEF1 AP5S1 ARFGAP1 ARFGEF2 ASXL1 BLCAP CDC25B CDK5RAP1 CHMP4B CHMP4BP1 CKAP5 CNOT11 COMMD7 CPNE1 CSE1L CSNK2A1 CSNK2A3 CSTF1 CTNNBL1 DDRGK1
DDX27 DNAJC5 DNMT3B DNTTIP1 DPM1 DSN1 EIF2S2 EIF6 ESF1 FITM2 GET4 GID8 GMEB2 IDH3B IFT52 ITCH ITPA KIF3B LIME1 LSM14B MANBAL MCM8 MGME1 MOCS3 MRGBP
MRPS26 NCOA5 NCOA6 NDRG3 NELFCD NFS1 NSFL1C NUFIP1 NUP155 OGFR OSBPL2 OSER1 PDRG1 PIGT PIGU PLAGL2 POFUT1 PRPF6 PSMA7 PSMF1 RAB22A RAE1 RALGAPB RALY RNF114
ROMO1 RPN2 RPRD1B SCAND1 SERINC3 SLC35H1 SLC9A8 SMG5 SNHG11 SNRPB2 SPATA2 SPNS1 SS18L1 STAU1 STK35 STX16 SYS1 TAF4 TASP1 TCFL5 TGIF2 TM9SF4 TMEM185B TOMM34 TOP1
TP53RK TPD52L2 TRIB3 TRMT6 TRPC4AP TTI1 TTPAL YTHDF1 YWHAB ZGPAT

Set: SALL4 related
